segment specification
Rattus norvegicus, Gene Ontology annotations

The process in which segments assume individual identities; exemplified in insects by the actions of the products of the homeotic genes.

Identifier: GO:0007379
Parent terms: is a pattern specification process; part of segmentation
Child terms with annotated genes: somite specification (4); specification of nephron tubule identity (5)
Aspect: biological process
Evidence codes: IEA electronic annotation; ISO sequence orthology

Genes annotated directly (2):
- Mtf2 (metal response element binding transcription factor 2): involved in, ISO
- Tigd5 (tigger transposable element derived 5): involved in, IEA

Genes annotated directly: acts upstream of or within, ISO (5):
- Dvl2 (dishevelled segment polarity protein 2)
- Hoxa2 (homeobox A2)
- Mafb (MAF bZIP transcription factor B)
- Mllt3 (MLLT3, super elongation complex subunit)
- Msgn1 (mesogenin 1)

Further genes annotated to more specific terms (9):
- Cobl (cordon-bleu WH2 repeat protein)
- Dll1 (delta like canonical Notch ligand 1)
- Hes5 (hes family bHLH transcription factor 5)
- Irx1 (iroquois homeobox 1)
- Irx2 (iroquois homeobox 2)
- Irx3 (iroquois homeobox 3)
- Meox1 (mesenchyme homeobox 1)
- Meox2 (mesenchyme homeobox 2)
- Osr1 (odd-skipped related transcription factor 1)
